GO term: pre-replicative complex assembly involved in nuclear cell cycle DNA replication
Species: Aspergillus nidulans FGSC A4
Database: Gene Ontology annotations
Description: The aggregation, arrangement and bonding together of a set of components to form the nuclear pre-replicative complex, a protein-DNA complex that forms at the eukaryotic DNA replication origin and is required for replication initiation.
Identifier: GO:0006267
Synonyms: nuclear pre-replicative complex assembly
Parent terms: is a pre-replicative complex assembly involved in cell cycle DNA replication; part of nuclear DNA replication
Aspect: biological process
Evidence codes: IEA electronic annotation

Genes annotated directly: involved in, IEA (5):
- ANIA_00228 (MCM DNA helicase complex subunit MCM6)
- ANIA_02491 (MCM DNA helicase complex subunit MCM2)
- ANIA_05992 (mini-chromosome maintenance complex protein 7)
- ANIA_06070 (MCM DNA helicase complex subunit MCM4)
- ANIA_10497 (MCM DNA helicase complex subunit MCM3)
